15277230-Table3
Homo sapiens, Harmonizome dataset GeneSigDB Published Gene Signatures

Study: PMID:15277230
Link: http://genesigdb.org/genesigdb/signaturedetail.jsp?signatureId=15277230-Table3
Set type: PubMedID
Association: gene-PubMedID associations by PubMedID of publication reporting gene signature
Measurement: association by data aggregation

Genes (10):
- ADAM23 (ADAM metallopeptidase domain 23)
- CDSN (corneodesmosin)
- ENC1 (ectodermal-neural cortex 1)
- FOXG1 (forkhead box G1)
- GREM2 (gremlin 2, DAN family BMP antagonist)
- NRXN3 (neurexin 3)
- NTM (neurotrimin)
- PPP1R1A (protein phosphatase 1 regulatory inhibitor subunit 1A)
- SORBS1 (sorbin and SH3 domain containing 1)
- ST8SIA5 (ST8 alpha-N-acetyl-neuraminide alpha-2,8-sialyltransferase 5)
